# essential tremor 1

Organism: Mus musculus
Source: Alliance of Genome Resources disease annotations
Evidence codes: IEA electronic annotation

An essential tremor that has material basis in heterozygous mutation in the DRD3 gene on chromosome 3q13.31.

Associated genes (1):
- Drd3 (dopamine receptor D3): implicated via orthology, IEA based on DRD3 (Hsa)

Identifier: DOID:0111428
Synonyms: ETM1; familial essential tremor 1; FET1; Hereditary Essential Tremor, 1
Parent terms: is a autosomal dominant disease; is a essential tremor
